Hemangioblastoma
Homo sapiens, Harmonizome dataset DisGeNET Gene-Disease Associations

Link: https://www.disgenet.org/browser/0/1/0/C0206734
Set type: disease
Association: gene-disease associations curated from genetic association studies
Measurement: genetic association by data aggregation from genome-wide association and other genetic association studies

Genes (75):
- EGFR (epidermal growth factor receptor)
- ANGPTL4 (angiopoietin like 4)
- PLAU (plasminogen activator, urokinase)
- SDHB (succinate dehydrogenase complex iron sulfur subunit B)
- BAX (BCL2 associated X, apoptosis regulator)
- FGF1 (fibroblast growth factor 1)
- HOXA9 (homeobox A9)
- CXCL12 (C-X-C motif chemokine ligand 12)
- ACKR3 (atypical chemokine receptor 3)
- TGFA (transforming growth factor alpha)
- MINDY4 (MINDY lysine 48 deubiquitinase 4)
- TNF (tumor necrosis factor)
- ZACN (zinc activated ion channel)
- EPHB4 (EPH receptor B4)
- DSC3 (desmocollin 3)
- SMUG1 (single-strand-selective monofunctional uracil-DNA glycosylase 1)
- BMPR1A (bone morphogenetic protein receptor type 1A)
- FGFR3 (fibroblast growth factor receptor 3)
- PLAGL1 (PLAG1 like zinc finger 1)
- SST (somatostatin)
- TP53 (tumor protein p53)
- RAG1 (recombination activating 1)
- HIF1A (hypoxia inducible factor 1 subunit alpha)
- RWDD3 (RWD domain containing 3)
- FH (fumarate hydratase)
- FLT1 (fms related receptor tyrosine kinase 1)
- EPAS1 (endothelial PAS domain protein 1)
- PTEN (phosphatase and tensin homolog)
- SMN1 (survival of motor neuron 1, telomeric)
- HILPDA (hypoxia inducible lipid droplet associated)
- TEK (TEK receptor tyrosine kinase)
- ELOA (elongin A)
- VTN (vitronectin)
- TWIST1 (twist family bHLH transcription factor 1)
- SERPINE1 (serpin family E member 1)
- DLL4 (delta like canonical Notch ligand 4)
- IKZF1 (IKAROS family zinc finger 1)
- VPS51 (VPS51 subunit of GARP complex)
- NDRG1 (N-myc downstream regulated 1)
- RNF139 (ring finger protein 139)
- ANGPT2 (angiopoietin 2)
- PPP1R2C (PPP1R2 family member C)
- MMP3 (matrix metallopeptidase 3)
- NES (nestin)
- ITGA2B (integrin subunit alpha 2b)
- TCHP (trichoplein keratin filament binding)
- EPO (erythropoietin)
- SLC2A1 (solute carrier family 2 member 1)
- PGF (placental growth factor)
- MKI67 (marker of proliferation Ki-67)
- CLU (clusterin)
- SETD2 (SET domain containing 2, histone lysine methyltransferase)
- ALB (albumin)
- SESN2 (sestrin 2)
- RHBDF2 (rhomboid 5 homolog 2)
- RBL1 (RB transcriptional corepressor like 1)
- PTPRC (protein tyrosine phosphatase receptor type C)
- ADRB2 (adrenoceptor beta 2)
- SSTR1 (somatostatin receptor 1)
- MMP1 (matrix metallopeptidase 1)
- ELOB (elongin B)
- CCND1 (cyclin D1)
- ANGPT1 (angiopoietin 1)
- MIB1 (MIB E3 ubiquitin protein ligase 1)
- VEGFA (vascular endothelial growth factor A)
- KDR (kinase insert domain receptor)
- SMN2 (survival of motor neuron 2, centromeric)
- TNFSF15 (TNF superfamily member 15)
- LGALS3 (galectin 3)
- AQP1 (aquaporin 1 (Colton blood group))
- CXCR4 (C-X-C motif chemokine receptor 4)
- PROM1 (prominin 1)
- MME (membrane metalloendopeptidase)
- CA9 (carbonic anhydrase 9)
- VHL (von Hippel-Lindau tumor suppressor)
